Organism: Homo sapiens
Source: Gene Ontology annotations
Aspect: biological process
Evidence codes: IBA biological aspect of ancestor; IDA direct assay; IEA electronic annotation

Genes annotated directly (2):
- TRPA1 (transient receptor potential cation channel subfamily A member 1): involved in, IEA
- ADCY10 (adenylate cyclase 10): involved in, IDA PMID:24575049; IBA

GO term: cellular response to carbon dioxide
Any process that results in a change in state or activity of a cell (in terms of movement, secretion, enzyme production, gene expression, etc.) as a result of a carbon dioxide (CO2) stimulus.
Identifier: GO:0071244
Parent terms: is a response to carbon dioxide; is a cellular response to oxygen-containing compound
